GDF11 (Homo sapiens): relations recorded in curated interaction databases

GDF11 interacts with ACVR1B (HPRD) [PMID 16845371]; ACVR2B (IntAct/BioGRID/HPRD) [PMID 16845371, 21054789, 33961781]; ANTXR1 (BioGRID) [PMID 26186194]; APP (IntAct/BioGRID) [PMID 28514442, 33961781]; BAGE2 (BioGRID) [PMID 33961781]; BMP7 (IntAct/BioGRID) [PMID 28514442]; C1QTNF7 (BioGRID) [PMID 33961781]; C1QTNF9B (BioGRID) [PMID 33961781]; C1orf54 (BioGRID) [PMID 33961781]; CCL3 (BioGRID) [PMID 33961781]; CDH23 (BioGRID) [PMID 33961781]; CLEC12B (BioGRID) [PMID 33961781]; CRIPTO (IntAct/BioGRID) [PMID 28514442]; CRP (IntAct/BioGRID) [PMID 28514442, 33961781]; DEFB125 (BioGRID) [PMID 33961781]; DKK3 (IntAct/BioGRID) [PMID 28514442, 33961781]; EDDM3B (BioGRID) [PMID 33961781]; EDN3 (BioGRID) [PMID 33961781]; EFNA2 (BioGRID) [PMID 33961781]; ERLEC1 (BioGRID) [PMID 26186194]; FBLN5 (BioGRID) [PMID 33961781]; HSPA5 (BioGRID) [PMID 33961781]; IGDCC4 (BioGRID) [PMID 33961781]; LCN6 (BioGRID) [PMID 33961781]; LIPH (IntAct/BioGRID) [PMID 26186194, 28514442, 33961781].
GDF11 interacts with LLCFC1 (BioGRID) [PMID 33961781]; LY6H (BioGRID) [PMID 33961781]; LYPD4 (IntAct/BioGRID) [PMID 28514442, 33961781]; MFAP5 (BioGRID) [PMID 33961781]; MKRN2 (BioGRID) [PMID 32460013]; MMP26 (BioGRID) [PMID 33961781]; MNAT1 (BioGRID) [PMID 33961781]; MSTN (BioGRID) [PMID 33961781]; MXD4 (HPRD) [PMID 16845371]; OS9 (BioGRID) [PMID 33961781]; PCDHGA5 (IntAct/BioGRID) [PMID 28514442, 33961781]; PLXNC1 (BioGRID) [PMID 33961781]; PRC1 (BioGRID) [PMID 31586073]; PRSS2 (IntAct/BioGRID) [PMID 28514442]; PRSS8 (BioGRID) [PMID 33961781]; PRTG (BioGRID) [PMID 33961781]; SCGB2A2 (IntAct/BioGRID) [PMID 28514442, 33961781]; SIAE (IntAct/BioGRID) [PMID 26186194, 28514442]; SLURP1 (BioGRID) [PMID 33961781]; TGFBR1 (HPRD) [PMID 16845371]; TMEM25 (IntAct/BioGRID) [PMID 26186194, 28514442, 33961781]; TSPY2 (BioGRID) [PMID 33961781]; WFIKKN1 (IntAct) [PMID 18596030]; WFIKKN2 (IntAct) [PMID 18596030]; ZNF131 (BioGRID) [PMID 33961781].